GO term: positive regulation of antigen processing and presentation of peptide antigen via MHC class I
Species: Mus musculus
Database: Gene Ontology annotations
Description: Any process that activates or increases the frequency, rate, or extent of antigen processing and presentation of peptide antigen via MHC class I.
Identifier: GO:0002591
Synonyms: positive regulation of peptide antigen processing and presentation via MHC class I; up regulation of antigen processing and presentation of peptide antigen via MHC class I; up-regulation of antigen processing and presentation of peptide antigen via MHC class I; upregulation of antigen processing and presentation of peptide antigen via MHC class I
Parent terms: is a positive regulation of antigen processing and presentation of peptide antigen; is a regulation of antigen processing and presentation of peptide antigen via MHC class I
Regulates: positively regulates antigen processing and presentation of peptide antigen via MHC class I
Aspect: biological process
Evidence codes: ISO sequence orthology

Genes annotated directly (1):
- Tap2 (transporter 2, ATP-binding cassette, sub-family B (MDR/TAP)): involved in, ISO
